Solute carrier family 6 member 8 (SLC6A8)
Therapeutic Target Database, clinical trial target

Gene: SLC6A8
Synonyms: CT1; Creatine transporter 1; Solute carrier family 6 member 8
Function: Required for the uptake of creatine in muscles and brain.

Drugs by highest clinical status
Phase 1: RGX-202
